Organism: Canis lupus familiaris
Source: Gene Ontology annotations
Aspect: molecular function
Evidence codes: IBA biological aspect of ancestor; IEA electronic annotation

Genes annotated directly (1):
- HEXIM2 (HEXIM P-TEFb complex subunit 2): enables, IBA; IEA

Genes annotated directly: enables, IEA (5):
- CCNT1 (cyclin T1)
- CDK9 (cyclin dependent kinase 9)
- CELF3 (CUGBP Elav-like family member 3)
- DDX21 (DExD-box helicase 21)
- MEPCE (methylphosphate capping enzyme)

GO term: 7SK snRNA binding
Binding to a 7SK small nuclear RNA (7SK snRNA).
Identifier: GO:0097322
Synonyms: 7SK small nuclear RNA binding
Parent terms: is a snRNA binding
